Organism: Homo sapiens
Source: Enrichr library ClinVar 2025
Set type: genes associated with a disease
Resource: https://www.ncbi.nlm.nih.gov/clinvar/

Genes (19):
- MSH6 (mutS homolog 6)
- ATM (ATM serine/threonine kinase)
- MSH2 (mutS homolog 2)
- PALB2 (partner and localizer of BRCA2)
- TP53 (tumor protein p53)
- RAD51D (RAD51 paralog D)
- PMS2 (PMS1 homolog 2, mismatch repair system component)
- BRCA2 (BRCA2 DNA repair associated)
- BRCA1 (BRCA1 DNA repair associated)
- ATP7B (ATPase copper transporting beta)
- RAD50 (RAD50 double strand break repair protein)
- DCTN5 (dynactin subunit 5)
- RAD51C (RAD51 paralog C)
- MLH1 (mutL homolog 1)
- CHEK2 (checkpoint kinase 2)
- ARTN (artemin)
- BARD1 (BRCA1 associated RING domain 1)
- GPSM2 (G protein signaling modulator 2)
- BRIP1 (BRCA1 interacting DNA helicase 1)

Gene set: BREAST-OVARIAN CANCER
